Ependymoma
Homo sapiens, Orphanet rare diseases and associated genes

Ependymoma is the most frequent intramedullary tumor in adults (but accounts for only 10-12% of pediatric central nervous system tumors), and can be benign or anaplastic. Ependymoma arise from the ependymal cells of the cerebral ventricles, corticle rests and central canal of the spinal cord, and manifest with variable symptoms such headache, vomiting, seizures, focal neurological signs and loss of vision and can cause obstructive hydrocephalus in some cases.

Identifier: ORPHA:251636
Parent terms: is a Ependymal tumor

Associated genes (1):
- ZFTA (zinc finger translocation associated): part of a fusion gene, PMID:24553141
